# tff2

Organism: Homo sapiens
Source: Harmonizome dataset GeneRIF Biological Term Annotations
Set type: biological term
Association: gene-biological term associations from literature-supported statements describing functions of genes
Measurement: association by literature curation

trefoil factor 2. Members of the trefoil family are characterized by having at least one copy of the trefoil motif, a 40-amino acid domain that contains three conserved disulfides. They are stable secretory proteins expressed in gastrointestinal mucosa. Their functions are not defined, but they may protect the mucosa from insults, stabilize the mucus layer and affect healing of the epithelium. The encoded protein inhibits gastric acid secretion. This gene and two other related trefoil family member genes are found in a cluster on chromosome 21. [provided by RefSeq, Jul 2008] (NCBI Entrez Gene Database, 7032)

Genes (18):
- GKN2 (gastrokine 2)
- EGFR (epidermal growth factor receptor)
- TP53 (tumor protein p53)
- MUC5AC (mucin 5AC, oligomeric mucus/gel-forming)
- PPARG (peroxisome proliferator activated receptor gamma)
- SP3 (Sp3 transcription factor)
- DMBT1 (deleted in malignant brain tumors 1)
- TFF3 (trefoil factor 3)
- MUC2 (mucin 2, oligomeric mucus/gel-forming)
- NR1I2 (nuclear receptor subfamily 1 group I member 2)
- F2RL3 (F2R like thrombin or trypsin receptor 3)
- PPY (pancreatic polypeptide)
- PDX1 (pancreatic and duodenal homeobox 1)
- GAST (gastrin)
- TFF1 (trefoil factor 1)
- TFF2 (trefoil factor 2)
- CXCR4 (C-X-C motif chemokine receptor 4)
- MUC6 (mucin 6, oligomeric mucus/gel-forming (gene/pseudogene))
